PD232615
Homo sapiens, Probes & Drugs

Targets (4):
- RORC (RAR related orphan receptor C): biochemical pActivity 5.05
- RAB9A (RAB9A, member RAS oncogene family): biochemical pActivity 5.6
- AMPC: biochemical pActivity 4.6
- NPC1 (NPC intracellular cholesterol transporter 1): biochemical pActivity 5.65
